# regulation of endocytosis

Organism: Xenopus tropicalis
Source: Gene Ontology annotations
Aspect: biological process
Evidence codes: IBA biological aspect of ancestor; IEA electronic annotation

Any process that modulates the frequency, rate or extent of endocytosis.

Genes annotated directly (3):
- ophn1 (oligophrenin 1): acts upstream of or within, IEA | involved in, IBA
- rufy1 (RUN and FYVE domain containing 1): acts upstream of or within, IEA | involved in, IBA
- ston1 (stonin 1): acts upstream of or within, IEA | involved in, IBA

Genes annotated directly: acts upstream of or within, IEA (4):
- bin1 (bridging integrator 1)
- hip1 (huntingtin interacting protein 1)
- hip1r (huntingtin interacting protein 1 related)
- syt7 (synaptotagmin 7)

Genes annotated directly: involved in, IBA (7):
rab4b, pacsin1, pacsin3, pacsin2, rab14, arfgap1, MGC147475

Further genes annotated to more specific terms (19):
- ankrd13a (ankyrin repeat domain 13A)
- ankrd13b (ankyrin repeat domain 13B)
- bicd1 (BICD cargo adaptor 1)
- dab2 (Dab, mitogen-responsive phosphoprotein, homolog 2)
- dysf (dysferlin)
- flot1 (flotillin 1)
- fmr1 (fragile X messenger ribonucleoprotein 1)
- iqsec1 (IQ motif and Sec7 domain 1)
- iqsec2 (IQ motif and Sec7 domain 2)
- iqsec3 (IQ motif and Sec7 domain 3)
- lgals3 (lectin, galactoside-binding, soluble, 3)
- LOC100496148 (galectin-4)
- LOC116406955 (galectin-3-like)
- lrpap1 (LDL receptor related protein associated protein 1)
- pick1 (protein interacting with PRKCA 1)
- rubcn (RUN domain and cysteine-rich domain containing, Beclin 1-interacting protein)
- smap1 (small ArfGAP 1)
- tgm2 (transglutaminase 2)
- unc119 (unc-119 lipid binding chaperone)

Identifier: GO:0030100
Parent terms: is a regulation of transport; is a regulation of cellular component organization
Regulates: regulates endocytosis
Child terms with annotated genes: negative regulation of endocytosis (9); positive regulation of endocytosis (5); regulation of receptor-mediated endocytosis (12); regulation of phagocytosis (2); regulation of caveolin-mediated endocytosis (1)
